immunodeficiency 79
Homo sapiens, GenCC gene-disease validity submissions

Identifier: MONDO:0030981

Genes (1):
- CD4 (CD4 molecule): moderate (autosomal recessive, Ambry Genetics); limited (unknown, Labcorp Genetics (formerly Invitae)) PMID:31781092 PMID:33471124
